Kinase: ERBB2 (erb-b2 receptor tyrosine kinase 2)
Species: Homo sapiens
Database: PTMsigDB
Category: kinase substrate sites from in vitro kinase-to-phosphosite screens

Substrates and sites (65):
- TOMM70 (translocase of outer mitochondrial membrane 70): S91
- LARP7 (La ribonucleoprotein 7, transcriptional regulator): S286
- TRAFD1 (TRAF-type zinc finger domain containing 1): S327
- PDAP1 (PDGFA associated protein 1): S57
- XRCC6 (X-ray repair cross complementing 6): S6
- WDR44 (WD repeat domain 44): S561
- LIMCH1 (LIM and calponin homology domains 1): S58; T56
- FIP1L1 (factor interacting with PAPOLA and CPSF1): S422; T420
- WASHC2C (WASH complex subunit 2C): S976
- SRRM2 (serine/arginine repetitive matrix 2): S1648; S1099; S1101; S1102
- HNRNPA3 (heterogeneous nuclear ribonucleoprotein A3): Y338
- ESYT1 (extended synaptotagmin 1): S1034
- SETD1A (SET domain containing 1A, histone lysine methyltransferase): S470
- LPIN1 (lipin 1): S438
- HSP90AA1 (heat shock protein 90 alpha family class A member 1): T109
- LMNA (lamin A/C): S390
- CNOT12 (CCR4-NOT transcription complex subunit 12): S1385; S601
- SQSTM1 (sequestosome 1): S266
- EPRS1 (glutamyl-prolyl-tRNA synthetase 1): S886; S891
- USP8 (ubiquitin specific peptidase 8): S719
- ERBB2 (erb-b2 receptor tyrosine kinase 2): S421; S368; T480; T374; Y191
- SMC4 (structural maintenance of chromosomes 4): S41
- POLR2A (RNA polymerase II subunit A): S1899; S1906; T1885
- CARHSP1 (calcium regulated heat stable protein 1): S52
- BIN1 (bridging integrator 1): S267
- MAP3K2 (mitogen-activated protein kinase kinase kinase 2): S164
- MISP (mitotic spindle positioning): S575
- ZC3HAV1 (zinc finger CCCH-type containing, antiviral 1): T273
- GTF2F1 (general transcription factor IIF subunit 1): T389
- TOP2A (DNA topoisomerase II alpha): S1374
- ACSS2 (acyl-CoA synthetase short chain family member 2): S30
- EIF5B (eukaryotic translation initiation factor 5B): S183
- RREB1 (ras responsive element binding protein 1): S1167
- PFKM (phosphofructokinase, muscle): S636
- DCP1A (decapping mRNA 1A): S485; S487
- CCDC86 (coiled-coil domain containing 86): S91
- GATAD2B (GATA zinc finger domain containing 2B): S122; S135
- FRK (fyn related Src family tyrosine kinase): Y355
- RWDD4 (RWD domain containing 4): S28
- NQO1 (NAD(P)H quinone dehydrogenase 1): S82
- DDX17 (DEAD-box helicase 17): S492
- PXN (paxillin): S302
- MPST (mercaptopyruvate sulfurtransferase): S15; S17
- KANK2 (KN motif and ankyrin repeat domains 2): S356
- INF2 (inverted formin 2): T1206
- LSR (lipolysis stimulated lipoprotein receptor): S337
- DDX20 (DEAD-box helicase 20): S703
- TSC1 (TSC complex subunit 1): S454
- CDK13 (cyclin dependent kinase 13): S383
- HNRNPU (heterogeneous nuclear ribonucleoprotein U): S252
- CTPS1 (CTP synthase 1): S574
- WASHC2A (WASH complex subunit 2A): S1032; S1033
- RPL3 (ribosomal protein L3): S265
- TXLNG (taxilin gamma): S97
- RALGAPA1 (Ral GTPase activating protein catalytic subunit alpha 1): T1049
- EIF4B (eukaryotic translation initiation factor 4B): S406
- SYNM (synemin): S1044
- GATAD2A (GATA zinc finger domain containing 2A): S100
- SUGT1 (SGT1 assembly cochaperone of MIS12 kinetochore complex): S286; S248
- NUP214 (nucleoporin 214): S645
- SEPTIN7 (septin 7): T425
- NSFL1C (NSFL1 cofactor): S192
- FOXK1 (forkhead box K1): S445
- WNK1 (WNK lysine deficient protein kinase 1): S1014
- GTPBP1 (GTP binding protein 1): S12; S6
